# decreased areal bone mineral density

Organism: Mus musculus
Source: Mouse Genome Informatics, Mammalian Phenotype annotations of single-gene genotypes

reduction of the mineral mass per unit area of bone, the hard, rigid form of connective tissue constituting most of the skeleton of vertebrates and composed chiefly of calcium salts; expressed as the amount of mineral per area cm^2 of bone (usually in g/cm^2), with results generated from Dual-energy X-ray absorptiometry (DXA or DEXA) tests

Genes whose perturbation gives this phenotype (10):
- Lrp5 (low density lipoprotein receptor-related protein 5): Lrp5<tvrm111B>/Lrp5<tvrm111B> PMID:28356706
- Thra (thyroid hormone receptor alpha): Thra<tm2Ven>/Thra<tm2Ven> PMID:11731613
- Zfp467 (zinc finger protein 467): Zfp467<tm1.1(KOMP)Vlcg>/Zfp467<tm1.1(KOMP)Vlcg> PMID:33359894
- Esr1 (estrogen receptor 1 (alpha)): Esr1<tm1Ksk>/Esr1<tm1Ksk> PMID:10805804; Esr1<tm1.1Lja>/Esr1<+> PMID:16234973
- Bmp5 (bone morphogenetic protein 5): Bmp5<cfe-se7J>/Bmp5<cfe-se7J> PMID:26234751
- Ddx10 (DEAD box helicase 10): Ddx10<m1J>/Ddx10<m1J> PMID:26234751
- Ppib (peptidylprolyl isomerase B): Ppib<Gt(RST139)Byg>/Ppib<Gt(RST139)Byg> PMID:24968150
- Zbtb40 (zinc finger and BTB domain containing 40): Zbtb40<em1Clab>/Zbtb40<em1Clab> PMID:32497039
- Ghr (growth hormone receptor): Ghr<tm1Jjk>/Ghr<tm1Jjk> PMID:10631109
- Duox2 (dual oxidase 2): Duox2<thyd>/Duox2<thyd> PMID:17440044

Identifier: MP:0013618
Synonyms: decreased aBMD; decreased areal bone density
Parent terms: is a decreased bone mineral density; is a abnormal areal bone mineral density
